Gene list: GOBP_NEGATIVE_REGULATION_OF_STEROL_TRANSPORT
Species: Mus musculus
Database: MSigDB 2026.2.Mm, GO biological process
Description: negative regulation of sterol transport
Exact source: GO:0032372

Members (15):
Abca2, Adipoq, Apoa2, Apoc1, Apoc2, Apoc3, Apoe, Egf, Irak1, Mapk3, Nfkbia, Pcsk9, Pla2g10, Shh, Srebf2
